Gene set: GOBP_POSITIVE_REGULATION_OF_CD8_POSITIVE_ALPHA_BETA_T_CELL_ACTIVATION
Species: Mus musculus
Database: MSigDB 2026.2.Mm, GO biological process
Description: positive regulation of CD8-positive, alpha-beta T cell activation
Exact source: GO:2001187

Members (7):
- Runx3 (runt related transcription factor 3)
- Cd244a (CD244 molecule A)
- Runx1 (runt related transcription factor 1)
- Nckap1l (NCK associated protein 1 like)
- Ptpn22 (protein tyrosine phosphatase, non-receptor type 22 (lymphoid))
- Cbfb (core binding factor beta)
- Xcl1 (chemokine (C motif) ligand 1)
